p2y12
Homo sapiens, Harmonizome dataset GeneRIF Biological Term Annotations

Set type: biological term
Association: gene-biological term associations from literature-supported statements describing functions of genes
Measurement: association by literature curation

Genes (32):
ADORA2A, BAK1, BAX, BDKRB2, CLU, COL18A1, CX3CL1, CYP2C19, CYP3A5, EPHA4, F2, F2R, F2RL3, IL6, IL6R, ITGA2B, ITGB3, KCNJ3, KCNJ5, KCNJ6, MTOR, P2RX1, P2RY1, P2RY12, P2RY2,
PIK3CA, PIK3CB, PIK3CG, RAP1A, SELP, VASP, VEGFA
